Organism: Homo sapiens
Source: BloodGen3 blood transcription modules
Method: co-expression across 16 blood transcriptome conditions

Genes (18):
IKBKB LNX2 PTPRO TAF1D PURA SLC6A16 ATP1B1 ZNF16 NUCLEOLIN ZNF444 TSPYL2 OTUB1 TMEM128 DBR1 CD69 SPIB THOP1 NUDCD2

Module: M15.98 T cells
Module aggregate: A6
